ATOH7 (atonal bHLH transcription factor 7)
Homo sapiens, ChEA3 tissue library, lymphatic

Content: genes co-expressed with the factor in samples of this tissue

Co-expressed genes (300):
GCKR, AGT, CYP2C18, ASGR2, SERINC2, POR, STPG3, ARSL, COMTD1, LDHD, ETNPPL, ECI1, RP11-400G3.5, C1QL1, RP11-736N17.9, BTBD16, SDS, ZMYND15, MUC13, ASPHD1, CDHR2, CHCHD10, GUCA2B, SLC33A2, PRKACA,
RPSAP64, S100P, SLC25A10, PPARGC1A, MST1P2, ACY1, OAT, HSD17B3, IP6K3, DECR2, APOC4-APOC2, FA2H, CALCA, ABCC2, FNDC4, SERHL2, NECAB3, MMP15, SLC17A9, TFF1, GRB14, NOL3, CES1, ASGR1, SDCBP2,
MCRIP2, SLC51B, GRAMD4, ABCC6, AKR1C2, GOT1, TMEM150A, APOC2, CLDN2, REEP6, NRBP2, MST1L, DEFB1, CTD-2108O9.4, TAFA5, SLC16A14, APOC1, RASD1, MUC5AC, UGT1A1, KNDC1, ERLN, SDSL, ZNF511-PRAP1, SALL1,
TST, SLC7A2, CAMSAP3, PCK1, MT1P3, DGCR6, GLTPD2, MTND4P19, CPLX1, SLC67A1, ENDOG, GK, SHBG, APCS, SMUG1P1, CYP2C9, GOLT1A, MRPL41, GATA4, CYP2C8, HSF4, APOC1P1, MOGAT1, FGA, AKR7A3,
MST1, GPT2, RP5-966M1.6, RIDA, RAP2CP1, ADSS1, DOK4, ANGPTL4, CTB-96E2.2, ASL, EPS8L2, A1CF, SHROOM1, ITIH4, TESC, FAM167B, C4B, SLC25A18, ZNF579, CPS1, WDR13, SLC16A11, KRT7, ZNF444P1, HNF1A,
SLC25A15, UBALD1, IHH, CPTP, OR10J6P, GNPTG, HPN, NGEF, AC007325.2, ABCC6P1, ATP5F1D, EPS8L3, LRG1, SLC6A13, TRIM15, FOXQ1, SLC12A7, DUSP23, RAB17, TRAP1, ASPG, ECHDC2, RAMP1, C8A, ISOC2,
FN3K, LRRC73, HOGA1, LBP, APOB, TRMT112P4, SMLR1, TM4SF4, PLIN5, PLPPR1, RNF208, ARG1, MLXIPL, SPR, SLC27A4, SLC17A1, MSRB1, APOE, DCDC2, DRC4, HAL, CPN2, FAM20C, LYPD1, MOCOS,
CLUH, HAO1, CEBPB, TMEM163, TMEM161A, UGT1A4, FOXA2, BAAT, ACOT12, MID1IP1, PC, CYC1, SELENOO, PDX1, SLC17A4, SREBF1, RIPPLY1, AC007325.4, HMGCL, ACNATP, XXBAC-B444P24.10, NAGS, SERPINA6, SERPINA7, ORM2,
ALDH4A1, NR1H4, FBXL21P, TPRN, TGFBR3L, AVPI1, PNKD, SLC67A1-AS, C11orf86, FAM174C, MYRF, ASS1, C3P1, LCAT, C8G, UGT1A10, ALDOB, CFB, PIGQ, TAAR3P, CDC42EP1, ARMS2, FGG, C8orf82, CDA,
RFNG, PROZ, MPST, TMEM205, TMEM198, SLC35C1, C2orf72, KAAG1, AS3MT, F10, PPP1R16A, RP11-248B24.5, SLC13A5, MATCAP1, HGD, RTKN, ANGPTL3, PRAP1, OLFM2, ERICH5, PRDX6, NAPRT, NAGLU, ABCG8, MTND4P20,
MAT1A, CPN1, CISD3, ESRRA, PAH, VTN, CRB3, HPX, FKBP2, PRODH, QTRT1, C4A, GC, DACT2, ABHD8, GHRHR, SLC43A1, DNER, TRIM31, UCN, SLC5A6, CHRD, ZNF703, SPIRE2, TMEM208,
RBP4, SLC66A2, MASP2, AC005077.14, MTG2, KYAT1, SEZ6L2, ORM1, GS1-21A4.2, CPB2, PXMP2, ACSS3, ANKRD24, MT1P1, STARD10, SLC25A1, CYSTM1, FAM234A, FTCD, MGST1, RILP, LCN12, PLA2G2A, CFI, F12
